Gene list: Immunoblastic Large-Cell Lymphoma
Species: Homo sapiens
Database: Harmonizome dataset DisGeNET Gene-Disease Associations
Link: https://www.disgenet.org/browser/0/1/0/C0079746
Set type: disease
Association: gene-disease associations curated from genetic association studies
Measurement: genetic association by data aggregation from genome-wide association and other genetic association studies

Genes (26):
- ABCB1 (ATP binding cassette subfamily B member 1)
- ATM (ATM serine/threonine kinase)
- BCL2 (BCL2 apoptosis regulator)
- BCR (BCR activator of RhoGEF and GTPase)
- CD274 (CD274 molecule)
- CDKN1B (cyclin dependent kinase inhibitor 1B)
- CDKN2A (cyclin dependent kinase inhibitor 2A)
- CIB1 (calcium and integrin binding 1)
- IFNA1 (interferon alpha 1)
- IFNA13 (interferon alpha 13)
- IL6 (interleukin 6)
- KRT20 (keratin 20)
- MLH1 (mutL homolog 1)
- MS4A1 (membrane spanning 4-domains A1)
- MTOR (mechanistic target of rapamycin kinase)
- MYC (MYC proto-oncogene, bHLH transcription factor)
- NOTCH1 (notch receptor 1)
- NRAS (NRAS proto-oncogene, GTPase)
- PDLIM7 (PDZ and LIM domain 7)
- PRDM1 (PR/SET domain 1)
- RTEL1 (regulator of telomere elongation helicase 1)
- TBC1D9 (TBC1 domain family member 9)
- TNFRSF8 (TNF receptor superfamily member 8)
- TP53 (tumor protein p53)
- VDR (vitamin D receptor)
- ZC3H12D (zinc finger CCCH-type containing 12D)
